Organism: Rattus norvegicus
Source: Gene Ontology annotations
Aspect: molecular function
Evidence codes: EXP inferred from experiment; IEA electronic annotation; ISO sequence orthology; ISS sequence or structural similarity

Genes annotated directly (2):
- Slc25a12 (solute carrier family 25 member 12): enables, EXP PMID:486467; ISS (occurs in mitochondrial inner membrane); IEA; ISO
- Slc25a13 (solute carrier family 25 member 13): enables, EXP PMID:486467; ISS; IEA; ISO

GO term: 3-sulfino-L-alanine: proton, glutamate antiporter activity
Enables the transfer of a solute or solutes from one side of a membrane to the other according to the reaction: 3-sulfino-L-alanine (cysteinesulfinate) (out) + H+(in) + L-glutamate(in) = 3-sulfino-L-alanine(in) + H+(out) + L-glutamate(out).
Identifier: GO:0000514
Parent terms: is a sulfur amino acid transmembrane transporter activity; is a dicarboxylic acid transmembrane transporter activity; is a proton transmembrane transporter activity; is a neutral L-amino acid transmembrane transporter activity; is a modified amino acid transmembrane transporter activity; is a amino acid:monoatomic cation antiporter activity
